YES1 (YES proto-oncogene 1, Src family tyrosine kinase)
Homo sapiens, KEA3, prePPI library

Content: binding partners predicted by PrePPI

Interacting proteins (828):
AAK1, ABI1, ABI3, ABL1, ABL2, ACE, ACSL3, ACTA2, ACVR1, ACVR1B, ACVR2A, ACVR2B, ACVRL1, ADAM12, ADAM15, ADAM9, ADIPOQ, ADIPOR2, ADM, ADNP, ADORA1, ADORA2A, ADORA2B, ADRA1A, ADRA2B,
ADRB1, ADRB2, AGT, AGTR1, AGTR2, AHI1, AKT1, AKT2, AKTIP, ALK, ALOX5, AMOT, ANGPT1, ANKK1, ANKRD12, ANLN, APC, APP, APPL1, AQP1, AQP11, AQP2, AQP7, AR, ARAF,
ARHGAP42, ARHGEF12, ARHGEF26, ARHGEF38, ARHGEF7, ARPP19, ARRB1, ARRB2, ASAP2, ATG5, ATM, ATP1A1, ATP1A2, ATP2A2, ATP6V1E1, AURKA, AVP, AVPR1A, AXL, AZU1, BACC1, BACE2, BAG3, BAZ1B, BCAR1,
BDKRB2, BECN1, BLK, BMP2K, BMPR1A, BMPR2, BMX, BRAF, BTK, BUB1, C1orf94, C1QTNF2, CACNA1G, CAD, CALCA, CAMK2B, CAMK2D, CAMKK2, CAND1, CAPN10, CASK, CAV1, CAV3, CBL, CCND1,
CCNL2, CCR1, CD2AP, CD36, CD46, CDC27, CDC37, CDC42BPA, CDC42BPB, CDC42BPG, CDC7, CDCP1, CDH1, CDK1, CDK12, CDK13, CDK17, CDK2, CDK4, CDK5, CDK6, CDK7, CDK8, CDKL1, CDKL5,
CDKN1B, CEP350, CERT1, CFTR, CHD7, CHEK1, CHEK2, CHRM3, CHUK, CILK1, CIMAP3, CIT, CLK1, CLK2, CLK3, CLK4, CLNS1A, CMA1, CNKSR3, COL4A3, COPB1, CPS1, CREB1, CRK, CRKL,
CSDE1, CSF1R, CSK, CSNK1A1, CSNK1D, CSNK1E, CSNK1G1, CSNK1G2, CSNK1G3, CSNK2A1, CSNK2A2, CSNK2A3, CTNNB1, CTNNBIP1, CTNND1, CTR9, CTRB2, CTSG, CTTN, CUL1, CUL3, CUL7, CXCL12, CYP51A1, CYSLTR1,
DAB1, DAB2, DBH, DBN1, DBNL, DCC, DCLK2, DDR1, DDR2, DDX3X, DDX5, DIAPH1, DLG4, DLL4, DMPK, DNM1, DOCK1, DOCK2, DOCK3, DOCK4, DOCK5, DOK1, DRD1, DRD5, DST,
DVL2, DYNLT1, DYRK1A, ECE1, ECT2, EDN1, EDN2, EDN3, EDNRA, EDNRB, EEF2K, EGFR, EIF2AK1, EIF2AK2, EIF2AK3, EIF2S1, ELAVL1, ENG, ENPP1, EP300, EPAS1, EPB41, EPHA1, EPHA10, EPHA2,
EPHA3, EPHA4, EPHA5, EPHA6, EPHA7, EPHA8, EPHB1, EPHB2, EPHB3, EPHB4, EPHB6, EPHX2, EPS8L2, ERBB2, ERBB3, ERBB4, ERN1, ERRFI1, ESR1, EVL, EZR, F2R, FAF2, FAS, FASLG,
FCHSD2, FER, FERMT2, FES, FGF19, FGF21, FGFBP3, FGFR1, FGFR2, FGFR3, FGFR4, FGR, FLI1, FLOT1, FLT1, FLT3, FLT4, FN1, FNBP1L, FOXC1, FOXC2, FRK, FRS2, FUNDC1, FUOM,
FUT8, FXR2, FYB1, FYN, FYTTD1, G6PC1, G6PC3, GAB1, GAB3, GAREM1, GCLC, GCLM, GIN1, GIP, GJA1, GMFB, GP6, GPR35, GRAP2, GRAPL, GRB10, GRB2, GRK1, GRK2, GRK4,
GRK5, GRK6, GRPEL2, GSK3A, GSK3B, GUCY2C, GUCY2D, GUCY2F, GZMA, GZMB, GZMH, HACD3, HBB, HBEGF, HCK, HCLS1, HDAC1, HDAC2, HDAC4, HIF1A, HIPK1, HIPK3, HNRNPA2B1, HNRNPH1, HOXB2,
HOXB5, HSP90AA1, HSP90AB1, HSPA4, HSPB7, HTR2A, IBTK, IGF1, IGF1R, IL1B, IL6ST, ILF2, ILK, INPPL1, INS, INSR, INSRR, IRAK1, IRAK3, IRAK4, IRS1, IRS2, ITCH, ITGA1, ITGB3,
ITGB4, ITK, ITLN1, ITSN1, ITSN2, JAK1, JAK2, JAK3, JSRP1, JUN, KALRN, KCNE2, KCNJ8, KCNMA1, KCNMB2, KCNMB4, KDM6B, KDR, KEL, KHDRBS1, KIT, KLF15, KLK4, KNG1, KPNA4,
KSR1, KSR2, LASP1, LATS1, LATS2, LBP, LCK, LEPR, LIMA1, LIMCH1, LIMK1, LIMK2, LIN7C, LMTK1, LMTK2, LMTK3, LRRK1, LRRK2, LTK, LYN, M6PR, MAN1A2, MAP2K1, MAP2K2, MAP2K4,
MAP2K5, MAP2K6, MAP2K7, MAP3K1, MAP3K10, MAP3K11, MAP3K12, MAP3K13, MAP3K2, MAP3K20, MAP3K21, MAP3K3, MAP3K4, MAP3K5, MAP3K7, MAP3K9, MAP4K1, MAP4K3, MAP4K4, MAP4K5, MAPK1, MAPK11, MAPK14, MAPK15, MAPK4,
MAPK6, MAPK7, MAPK8, MAPK8IP1, MAPK8IP3, MAPK9, MAPKAPK2, MAPKAPK5, MAPRE1, MASP2, MAST2, MAST4, MASTL, MATK, MATR3, MCF2L, MED28, MELK, MEOX2, MERTK, MET, MEX3B, MIA2, MINK1, MLKL,
MNMIP1, MOB1B, MOS, MRE11, MSN, MST1R, MTOR, MUSK, MYC, MYH9, MYLK2, MYO3A, MYOD1, MYOF, NBN, NCK1, NCK2, NCKIPSD, NEBL, NEDD4, NEDD4L, NEK1, NEK2, NEK4, NEK6,
NEK7, NFKBIA, NHERF1, NIF3L1, NLK, NLRP12, NOS1, NOS3, NPHP1, NPHS1, NPPA, NPPB, NPPC, NPR1, NPR2, NPY1R, NRBP1, NSUN2, NTRK1, NTRK2, NTRK3, NTS, NUDCD1, NUFIP2, OBI1,
OCLN, OGA, OGT, OLIG1, OXSR1, P2RX1, P2RX4, P2RY1, P2RY2, PAICS, PAK1, PAK2, PAK3, PALS1, PALS2, PAN2, PDCD6IP, PDE5A, PDGFRA, PDGFRB, PDIK1L, PDLIM7, PDPK1, PEA15, PEAK1,
PEBP1, PECAM1, PHKG2, PIK3CA, PIK3R1, PIK3R4, PIM1, PKN2, PLA2G1B, PLCG2, PLK1, PLK2, PLK4, PLS3, POMK, PPARD, PPARG, PPARGC1A, PPBP, PPP1CB, PPP2CA, PPP2R2A, PPP2R3B, PPP4R1, PRKAA1,
PRKAA2, PRKACA, PRKACB, PRKACG, PRKAG2, PRKCA, PRKCD, PRKCH, PRKCI, PRKCQ, PRKCZ, PRKD3, PRKDC, PRKG1, PRKG2, PRKRA, PRP4K, PRRC1, PRSS3, PRTG, PSMD1, PSMD4, PTEN, PTGS1, PTGS2,
PTK2, PTK2B, PTK6, PTK7, PTP4A1, PTPN1, PTPN11, PTPN12, PTPN14, PTPN18, PTPN2, PTPN21, PTPN22, PTPN23, PTPN3, PTPN4, PTPN9, PTPRA, PTPRB, PTPRE, PTPRG, PTPRJ, PTPRO, PXN, RAD23B,
RAD50, RAF1, RASA1, RB1CC1, RCAN1, RET, RFT1, RHOQ, RIN2, RIOK1, RIOK2, RIOK3, RIPK1, RIPK2, ROCK1, ROCK2, ROR1, ROR2, ROS1, RPL10, RPL6, RPS6KA3, RPS6KA6, RPS6KB1, RPS6KC1,
RYK, SAMSN1, SCAF4, SCYL2, SCYL3, SDE2, SETD5, SF3B4, SFPQ, SGK1, SGK3, SH2D5, SH2D6, SH2D7, SH3BP4, SH3D19, SH3GLB2, SH3KBP1, SH3RF1, SH3RF2, SH3RF3, SH3TC1, SH3YL1, SHANK3, SHC1,
SHD, SHE, SIRT1, SLA, SLC16A14, SLC17A5, SLC25A11, SLC25A41, SLC2A1, SLC2A10, SLC2A12, SLC2A14, SLC2A2, SLC2A3, SLC2A4, SLC2A5, SLC2A6, SLC2A7, SLC2A8, SLC2A9, SLC30A4, SLC35A1, SLC35A2, SLC35A3, SLC35A4,
SLC35A5, SLC35B1, SLC35B4, SLC35C1, SLC35D1, SLC35D2, SLC35D3, SLC37A1, SLC37A2, SLC37A3, SLC37A4, SLC45A1, SLC4A11, SLC5A1, SLC5A11, SLC5A2, SLC5A4, SLC60A2, SLC8A1, SLIT2, SLK, SMAD1, SMAD2, SMAD3, SMAD4,
SMAD7, SMARCC1, SMG1, SNAP23, SNX6, SOCS1, SOCS3, SOCS4, SOCS5, SOD2, SORBS1, SORBS3, SPRR2A, SPTAN1, SPTBN1, SRC, SRMS, SRPK1, SRPK2, SSBP3, STAC2, STAC3, STAM, STAM2, STAT1,
STAT3, STK11, STK17B, STK24, STK25, STK26, STK3, STK35, STK38, STK38L, STK4, STXBP4, STYK1, SUMO1, SUMO2, SUPT6H, SUZ12, SYK, SYT15, SYVN1, TAB2, TACR1, TAF1, TAOK1, TAOK3,
TARS1, TBK1, TEC, TEK, TESK2, TEX14, TFG, TGFBR1, THAP1, THRA, TIE1, TJP2, TLK1, TLK2, TMEM17, TMEM185A, TNF, TNIK, TNK1, TNK2, TNNI3K, TOP1, TOR1AIP1, TP53BP2, TPM1,
TRAF2, TRAF6, TRIB2, TRIB3, TRIM24, TRIM28, TRPM7, TRPV4, TSR1, TTK, TWF1, TXK, TYK2, TYRO3, UBASH3B, UBC, UBD, UBFD1, UBL4A, UBQLN1, UBR1, UBR2, UHMK1, ULK1, ULK2,
USP8, USP9X, UTS2R, VAV1, VAV2, VAV3, VCAM1, VEGFA, VEGFB, VEGFC, VRK1, VRK2, WAS, WASL, WEE1, WNK1, WNK2, WNK3, XRCC5, YAP1, YES1, YWHAE, YWHAQ, YWHAZ, ZAP70,
ZBTB8A, ZEB2, ZNF512B
